regulation of humoral immune response
Homo sapiens, Gene Ontology annotations

Any process that modulates the frequency, rate, or extent of a humoral immune response.

Identifier: GO:0002920
Parent terms: is a regulation of immune response
Regulates: regulates humoral immune response
Child terms with annotated genes: regulation of antimicrobial humoral response (8); negative regulation of humoral immune response (17); positive regulation of humoral immune response (21); regulation of humoral immune response mediated by circulating immunoglobulin (10); regulation of complement activation (28)
Aspect: biological process
Evidence codes: ISS sequence or structural similarity; NAS non-traceable author statement

Genes annotated directly (2):
- CXCL13 (C-X-C motif chemokine ligand 13): involved in, NAS PMID:16531331
- SPNS2 (SPNS lysolipid transporter 2, sphingosine-1-phosphate): involved in, ISS

Further genes annotated to more specific terms (41):
A2M ACOD1 C1QBP C3 C4BPA C4BPB CAMP CCR7 CD46 CD55 CD59 CD5L CFH CFHR1 CFHR2 CFHR5 CFI CFP CLU CR1 CR1L CR2 FCGR2B FOXJ1 GATA6
IL17A IL17F IL1B KLK3 MASP1 MIR520B MIR520E PGC PHB1 SERPING1 SPINK5 SUSD4 TREM2 VSIG4 ZP3 ZP4
